GO0030308 negative regulation of cell growth
Mus musculus, miEAA, miRWalk GO mature

microRNAs (53):
mmu-let-7b-5p, mmu-miR-106b-5p, mmu-miR-122-5p, mmu-miR-124-3p, mmu-miR-136-5p, mmu-miR-140-5p, mmu-miR-145a-5p, mmu-miR-149-5p, mmu-miR-15a-5p, mmu-miR-16-5p, mmu-miR-17-5p, mmu-miR-181a-1-3p, mmu-miR-181a-5p, mmu-miR-18a-5p, mmu-miR-195a-5p, mmu-miR-199a-5p, mmu-miR-19b-3p, mmu-miR-1a-3p, mmu-miR-210-3p, mmu-miR-223-3p, mmu-miR-23b-3p, mmu-miR-24-3p, mmu-miR-26a-5p, mmu-miR-27a-3p, mmu-miR-27b-3p,
mmu-miR-291a-3p, mmu-miR-291b-3p, mmu-miR-294-3p, mmu-miR-295-3p, mmu-miR-297a-5p, mmu-miR-29b-3p, mmu-miR-301b-3p, mmu-miR-302d-3p, mmu-miR-30a-5p, mmu-miR-30e-5p, mmu-miR-31-5p, mmu-miR-324-3p, mmu-miR-340-5p, mmu-miR-34a-5p, mmu-miR-34b-5p, mmu-miR-34c-5p, mmu-miR-362-5p, mmu-miR-370-3p, mmu-miR-375-3p, mmu-miR-425-5p, mmu-miR-449a-5p, mmu-miR-497a-5p, mmu-miR-503-5p, mmu-miR-541-5p, mmu-miR-758-3p,
mmu-miR-7b-5p, mmu-miR-9-5p, mmu-miR-93-5p
